xylitol catabolic process
Sus scrofa, Gene Ontology annotations

The chemical reactions and pathways resulting in the breakdown of xylitol, a five-carbon sugar alcohol derived from xylose by reduction of the carbonyl group.

Identifier: GO:0051160
Synonyms: L-xylitol breakdown; L-xylitol catabolism; L-xylitol degradation
Parent terms: is a pentitol catabolic process; is a xylitol metabolic process
Aspect: biological process
Evidence codes: IEA electronic annotation

Genes annotated directly (1):
- SORD (sorbitol dehydrogenase): involved in, IEA
